Organism: Rattus norvegicus
Source: miEAA, miRWalk GO mature

microRNAs (3):
rno-miR-1-3p, rno-miR-146a-5p, rno-miR-29a-3p

microRNA set: GO0060395 smad protein signal transduction
